Organism: Homo sapiens
Source: UniBind robust binding sites (part 6 of 8)
Method: ChIP-seq peaks with a well-placed motif match, within 1000 bases of a transcription start site; from most of the collection's experiments

Genes with a site, most supported first, continued:
SEMA6C, ENSG00000289288, TIPE2, PIP5K1A, RN7SL444P, PI4KB, AL391069.3, AL391069.1, CELF3, TDRKH, TDRKH-AS1, AL589765.6, RORC, C2CD4D, AL450992.2, RPTN, ENSG00000183586, LCE3A, LCEP4, IVL, ENSG00000234262, SPRR2D, SPRR2G, RN7SL44P, S100A4,
S100A14, SLC27A3, AL358472.3, JTB, ENSG00000285779, JTB-DT, ENSG00000285641, NUP210L, MIR190B, CFAP141, ENSG00000278694, AQP10, PSMD8P1, AL162591.2, KCNN3, MIR4258, DCST1, EFNA4, EFNA4-EFNA3, EFNA3, THBS3, ENTREP3, AL353807.2, ENSG00000203761, ENSG00000234937,
RAB25, MEX3A, SEMA4A, PMF1, PMF1-BGLAP, ENSG00000288835, HAPLN2, AL365181.3, AL590666.3, LRRC71, ENSG00000236957, LOC105371458, CD1D, AL138899.1, CD1C, CD1E, OR10T1P, OR10Z1, PYHIN1, ACKR1, OR10J6P, FCRL6, SLAMF8, LOC124900450, SNHG28,
LOC124904434, CFAP45, MIR4259, ENSG00000287040, IGSF9, KCNJ10, ATP1A4, NHLH1, VANGL2, SLAMF6, CD84, AL121985.1, SLAMF7, LY9, CD244, ITLN2, B4GALT3, FCER1G, CFAP126, ENSG00000288670, FCRLB, LOC100422526, MIR556, SH2D1B, UAP1,
ENSG00000259788, DDR2, RGS4, AL356441.1, FAM78B, ENSG00000234142, MAEL, ILDR2, GPA33, RPS17P6, CREG1, ENSG00000227722, AL031726.2, LOC101928596, SELP, KIFAP3, MIR199A2, ENSG00000230630, RNU6-693P, ENSG00000279061, TNFSF18, TNFSF4, ANKRD45, ENSG00000285777, ENSG00000231378,
RABGAP1L-AS1, ENSG00000289425, MRPS14, RPS29P4, AL590723.1, BRINP2, ENSG00000120341, TEX35, LOC101928866, RALGPS2, ENSG00000273062, SNORA63, ABL2, TDRD5, AL353708.1, CEP350, ENSG00000289589, AL358393.1, ZNF648, ENSG00000232096, LINC01686, LAMC1, LAMC2, NMNAT2, NCF2,
ENSG00000289581, COLGALT2, ENSG00000238061, AL096803.4, ENSG00000274702, BRINP3, BRINP3-DT, RGS18, AL136987.1, ENSG00000227240, CFH, ENSG00000289697, ENSG00000237861, ENSG00000233040, AL365258.1, ENSG00000232824, LOC124904478, ENSG00000236278, ENSG00000233410, AC105941.1, NR5A2, AC104461.1, TMEM9, PKP1, LAD1,
AC119427.1, ENSG00000223396, NAV1, AC092800.1, ENSG00000223774, UBE2T, ENSG00000214796, CYB5R1, ENSG00000234761, ENSG00000290909, ENSG00000231547, ADORA1, ENSG00000234775, CHI3L1, LINC01353, ENSG00000288925, PRELP, ETNK2, ENSG00000226330, PIK3C2B, RPL13AP11, SLC41A1, ENSG00000286619, PM20D1, ENSG00000285417,
LOC124900428, DYRK3, DYRK3-AS1, ENSG00000271680, C1orf116, C4BPB, CR1L, CD46P1, ENSG00000203709, CD34, HSD11B1, TRAF3IP3, RNU5A-8P, ENSG00000279333, KCNH1, TRAF5, RD3, AC105275.1, AL356310.1, NEK2, NEK2-DT, AC096637.1, RPL21P28, ENSG00000237980, FLVCR1,
FLVCR1-DT, ENSG00000282718, VASH2, KCTD3, ENSG00000236292, LINC01653, LYPLAL1, LYPLAL1-DT, SLC30A10, BPNT1, ENSG00000231529, RNU6-403P, AL513314.1, AL592148.3, LOC105372984, DEGS1, RNU6-1008P, LOC102723834, AC099066.1, EPHX1, AL117348.1, ENSG00000275406, ENSG00000223282, ITPKB-IT1, ENSG00000288674,
ENSG00000280157, AL136379.1, MIR6742, TRIM17, H2AC25, H2BC26, ENSG00000215811, RNA5S17, AL117350.1, ENSG00000290037, ENSG00000224407, PGBD5, LOC124904544, AGT, CAPN9, ENSG00000227934, MIR1182, ENSG00000229228, ENSG00000224436, RN7SL299P, LOC124904553, AL122008.1, AL355472.3, AL161640.2, AL160408.2,
ENSG00000282097, RNY4P16, MIR1537, LYST, AL139161.1, NID1, GPR137B, LOC100130331, CHRM3, CHRM3-AS1, FMN2, LOC100506929, FH, BECN2, TUBB8P6, ENSG00000277099, ENSG00000272865, CEP170, SDCCAG8, LINC02774, ZBTB18, ENSG00000289055, AL645465.1, CATSPERE, KIF26B,
CHCHD4P5, SMYD3, ENSG00000230813, SCCPDH, AL591848.4, ENSG00000227953, NLRP3, LOC102724446, OR13G1, OR6F1, OR11L1, OR2AJ1, ENSG00000290612, OR14I1, ENSG00000229703, ZMYND11, DDX20P1, AL157709.1, PITRM1, ENSG00000233117, LINC00703, MANCR, AKR1C6P, AKR1C4, ENSG00000228291,
AL355303.1, AKR1C7P, NET1, LOC105376380, LOC105376381, RN7SL445P, AL365356.1, ENSG00000270427, ENSG00000232807, IL2RA, RPL32P23, MIR3155A, MIR3155B, ENSG00000289934, PRKCQ-AS1, LINC00707, ENSG00000285988, ENSG00000238266, LINC00706, ENSG00000285845, SFMBT2, ENSG00000278982, LINC00708, LOC124902542, ENSG00000270111,
ENSG00000289328, CELF2-AS2, CELF2, ENSG00000230322, ECHDC3, PROSER2, MIR548Q, OPTN, CCDC3, ENSG00000289266, FRMD4A, RPSAP7, ACBD7, NMT2, AC067747.1, VIM, ST8SIA6-AS1, STAM, STAM-DT, AIFM1P1, ENSG00000239539, ENSG00000236960, LINC02643, ENSG00000223984, RNU6-1141P,
AL158211.1, AL158211.2, AL158211.4, PIP4K2A, MSRB2, OTUD1, AL512603.2, KIAA1217, ENSG00000279029, ENSG00000289188, GPR158-AS1, GAD2, ENSG00000289350, FAM238C, RNU7-12P, AL355501.1, SVIL, MTPAP, LOC105376478, ENSG00000289898, ENSG00000237797, EPC1-AS1, RPL7AP53, NRP1, ENSG00000288987,
RNU7-77P, RNU6-1167P, PCAT5, ENSG00000227313, AL132657.1, RASGEF1A, RNU6ATAC11P, ENSG00000285712, AL450326.3, ENSG00000223910, ZNF32, LINC02658, EIF2AP4, TMEM72, AL353801.1, DEPP1, ENSG00000289636, GPRIN2, ENSG00000289299, GDF2, ZNF488, FRMPD2, ARHGAP22, AC060234.3, FAM170B,
C10orf71, ENSG00000236208, AL138760.1, ENSG00000279863, SGMS1, A1CF, RSU1P3, PCDH15, ZWINT, LOC124902546, PHYHIPL, AC026391.1, SLC16A9, ARID5B, ENSG00000289834, ZNF365, LOC283045, MIR7151, MYPN, DNA2, STOX1, SRGN, LOC101928994, TSPAN15, ENSG00000235645,
TYSND1, ENSG00000229097, ENSG00000232142, PPA1, ENSG00000230661, UNC5B, SLC29A3, C10orf105, VSIR, MIR7152, CDH23, CHST3, DDIT4, SNX19P4, ENSG00000231471, AL731563.2, MSS51, RNU6-883P, AC073389.1, MYOZ1, SYNPO2L-AS1, SYNPO2L, CHCHD1, ENSG00000288823, C10orf55,
VCL, AL596247.1, ENSG00000232342, ZNF503-AS1, ENSG00000233313, AC010997.3, AC024603.1, COX6CP15, RPS24, ZMIZ1, SFTPA2, ENSG00000225827, ENSG00000235924, PRXL2A, CDHR1, ENSG00000278333, SNCG, ADIRF, AL138767.2, ENSG00000227905, LIPN, ANKRD22, PTCD2P2, FAS, ACTA2,
ENSG00000275693, CH25H, IFIT2, LOC124902477, IFIT1, SLC16A12-AS1, PANK1-AS1, HTR7, PCGF5, HECTD2, RPS27P1, AL358613.2, RNA5SP323, FFAR4, PDE6C, ENSG00000280485, PLCE1, TBC1D12, PDLIM1, CCNJ, BLNK, DNTT, AL136181.1, RPS2P36, SLIT1,
LOC112268065, PGAM1, ANKRD2, SFRP5, AL139241.1, MIR1287, AL513542.1, DNMBP-AS1, NDUFB8, ENSG00000255339, TLX1, TLX1NB, ELOVL3, FBXL15, CUEDC2, AL356608.1, INA, PCGF6, ENSG00000273485, CALHM2, ENSG00000234699, AL121929.1, AL121929.3, ENSG00000289972, SH3PXD2A-AS1,
COL17A1, ENSG00000228261, LOC105378482, AL136368.1, ADRA2A, AL158212.5, TCF7L2, ENSG00000233547, PLEKHS1, ENSG00000288933, CCDC186, MIR2110, TDRD1, VWA2, ENSG00000230165, AFAP1L2, ENSG00000229668, FHIP2A, ATRNL1, SLC18A2, SLC18A2-AS1, AL513324.1, PRLHR, CACUL1, ENSG00000213574,
NANOS1, LINC03036, PRDX3, RN7SL749P, RGS10, ENSG00000234569, RN7SL846P, ENSG00000289966, ENSG00000223455, FGFR2, AC063960.1, BTBD16, MIR3941, FAM24B, C10orf88B, IKZF5, AL357127.1, FANK1, FANK1-AS1, LINC01163, AL355537.1, ENSG00000289087, AL391869.1, MGMT, TCERG1L,
FP565171.1, DPYSL4, LRRC27, STK32C, PWWP2B, ENSG00000226900, ENSG00000224758, ENSG00000289039, ENSG00000289633, FUOM, ENSG00000254536, SYCE1, AL731769.2, AC136475.3, PGGHG, IFITM1, AC136475.9, LRRC56, LMNTD2-AS1, GATD1, GATD1-DT, CD151, LINC02688, MOB2, DUSP8,
KRTAP5-AS1, IFITM10, ENSG00000230980, LSP1, TNNT3, ASCL2, CD81, LOC105376520, KCNQ1, AC131971.1, XNDC1CP, NUP98, OR55B1P, MMP26, OR51F1, OR51A7, OR51A3P, ENSG00000290651, TRIM34, TRIM5, TRIM22, OR52N2, ENSG00000270435, APBB1, GVINP1,
ENSG00000291143, GVINP2, OR2AG2, SYT9-AS1, LMO1, STK33, NRIP3, NRIP3-DT, AC079296.2, AP006259.1, DENND5A, SWAP70, SBF2-AS1, LINC02752, KC877392.1, GALNT18-AS1, GALNT18, USP47, H3P33, MICAL2, MIR6124, ENSG00000254680, TEAD1, ENSG00000255018, BMAL1,
ENSG00000290083, ENSG00000254583, ENSG00000255401, LINC02683, RRAS2, COPB1, PDE3B, LINC02682, SOX6, KCNC1, SAA3P, MRGPRX13P, ENSG00000256464, ENSG00000254966, MRGPRX6P, MRGPRX1, AC023078.1, MRGPRX2, NAV2-AS3, ENSG00000279266, DBX1, AC090707.2, GAS2, ENSG00000255193, LUZP2,
ANO3, MUC15, CCDC34, LGR4, LGR4-AS1, MIR8087, ENSG00000271332, ENSG00000255288, ENSG00000254489, ELP4, IMMP1L, LOC124902847, EIF4A2P5, ENSG00000227160, ENSG00000273677, PRRG4, DEPDC7, AL049629.1, C11orf91, ENSG00000284969, LMO2, ABTB2, CIR1P3, EHF, ENSG00000215380,
AC090692.2, PRR5L, AC009656.1, RPL18P8, AC021723.2, LOC100419712, EXT2, ALX4, TSPAN18, ENSG00000255267, LARGE2, PHF21A, ENSG00000289990, MDK, ARFGAP2, MADD-AS1, PTPRJ, OR4X1, FOLH1, OR4C11, OR5D3, OR5J1P, ENSG00000254722, OR8U3, OR5M1,
OR5AP2, AP002893.1, RN7SL605P, UBE2L6, SERPING1, MIR130A, BTBD18, CTNND1, ENSG00000254853, GLYATL1, AP001652.1, DTX4, OR4D9, OOSP3, OOSP1, OOSP2, MS4A2, MS4A4A, MS4A7, MS4A14, MS4A1, MS4A12, MS4A13, MS4A8, MS4A15,
PTGDR2, CD6, CD5, DAGLA, RAB3IL1, LINC02733, SCGB2A1, ENSG00000254454, SCGB1A1, EEF1G, ENSG00000289562, TEX54, RNU2-2, CHRM1, ENSG00000256847, SLC22A9, LOC124902684, LGALS12, ENSG00000270269, ATL3, RTN3, ENSG00000271100, ZFTA, RNU6-1306P, RCOR2,
VEGFB, AP001453.1, LOC102723878, AP003774.1, LINC02724, AP005273.2, AP005273.1, NRXN2, MIR194-2HG, NAALADL1, SLC22A20P, DPF2, AP000944.1, ENSG00000275948, MIR612, FAUP4, AP000769.6, ENSG00000290061, ENSG00000279093, AP001266.2, OVOL1-AS1, SNX32, CTSW, AP001107.3, CD248,
BRD9P1, MRPL11, ENSG00000254596, PELI3, BBS1, RBM4, SYT12, TBX10, ACY3, ENSG00000227834, ALDH3B2, ENSG00000239559, ENSG00000254610, ENSG00000290995, AP002807.1, PPP6R3, TESMIN, TPCN2, LINC02953, AP007216.2, AP003783.1, ACTE1P, KRTAP5-11, ALG1L9P, IL18BP,
MIR3165, FOLR1-AS1, AP000593.3, CLPB, LOC105369376, MIR139, RNU7-105P, PDE2A, RNU6-672P, AP002761.2, ARHGEF17-AS1, ENSG00000256448, DNAJB13, AP003717.1, LOC100421622, UCP3, ENSG00000256098, AP001372.1, KCNE3, RPL36AP38, SPCS2, XRRA1, KLHL35, AP002815.1, ENSG00000255326,
ENSG00000255280, WNT11, AP001189.5, LINC02757, AP003119.1, AP003119.3, CAPN5, MYO7A, AQP11, LOC124902723, AP003086.1, LINC02728, NARS2, TENM4-AS1, FAM181B, RAB30, AP000893.2, SYTL2, AP003059.2, TMEM135, ENSG00000280093, ENSG00000278892, ENSG00000279684, ENSG00000255515, HEPHL1,
GPR83, AP000943.1, ENSG00000255666, AP002383.2, LOC100289416, CFAP300, AP000942.2, RPS6P17, RNU6-952P, LOC102723838, MMP7, ENSG00000281655, RPL21P96, LINC02552, CASP5, AASDHPPT, GUCY1A2, RAB39A, POGLUT3, EXPH5, ENSG00000287245, ENSG00000270423, RDX, ENSG00000290078, ARHGAP20,
ENSG00000270202, POU2AF1, PPP2R1B, CRYAB, BCO2, ENSG00000213234, LINC02763, ENSG00000288070, NCAM1, DRD2, RNU6-1107P, USP28, ENSG00000270204, CADM1, LINC02703, LNC-RHL1, SIK3, AP000936.1, DSCAML1, AP000757.2, FXYD2, TMPRSS4, JAML, KMT2A, AP001267.2,
TTC36, PHLDB1, AP004609.1, RN7SL688P, AP003392.4, ABCG4, DRC12, MCAM, LOC124900316, USP2, USP2-AS1, TRIM29, LOC107984399, GRIK4, ENSG00000289391, ENSG00000271022, SORL1, SORL1-AS1, AP001977.1, MIR100HG, CRTAM, LINC02727, OR6M2P, ENSG00000290781, OR10G7,
ENSG00000229386, OR8Q1P, PANX3, NRGN, ENSG00000255045, VSIG2, ESAM-AS1, AP003501.1, SLC37A2, LOC403312, EI24, PATE2, ENSG00000260209, RPUSD4, SIRAL1, RNU4-86P, DCPS, TIRAP-AS1, LOC101929473, LINC02725, LINC02098, ENSG00000289093, ENSG00000289936, ETS1, SENCR,
ENSG00000255369, ARHGAP32, BARX2, ENSG00000255188, ENSG00000289223, ST14, ZBTB44-DT, ZBTB44, LOC105369576, NTM, ENSG00000224795, NTM-AS3, ENSG00000279090, LINC02730, JAM3, GLB1L3, ENSG00000289399, GLB1L2, B3GAT1, B3GAT1-DT, AP001999.3, AP001999.1, LINC02706, ENSG00000279046, AC006205.1,
RNU4ATAC16P, AC004765.1, ENSG00000275811, LINC00942, ENSG00000271500, ENSG00000256902, ENSG00000255669, FKBP4, LOC124902860, TULP3, ENSG00000289980, TSPAN9, AC005865.2, ENSG00000291189, ENSG00000250770, THCAT155, RNU6-174P, ENSG00000256969, ENSG00000242444, ENSG00000272921, AKAP3, NDUFA9, ENSG00000255639, AC005906.2, PLEKHG6,
RN7SL391P, AC005840.2, CD27, ENSG00000256913, AC006064.1, IFFO1, ENSG00000285238, PIANP, CD4, GPR162, MIR200C, MIR200CHG, C1S, CLSTN3, AC018653.3, CD163L1, APOBEC1, SLC2A14, ENSG00000255885, SLC2A3, RPS20P28, ZNF705A, FAM66C, LOC124900334, KLRG1,
LINC02367, AC009533.3, AC009533.4, KLRB1, ENSG00000256594, CLEC2D, CD69, AC091814.1, CLEC2B, CLEC12A, CLEC7A, GABARAPL1, ENSG00000255958, KLRD1, KLRK1-AS1, KLRC1, STYK1, LINC02366, TAS2R19, ENSG00000255790, BCL2L14, ENSG00000290048, DUSP16, GPR19, MIR613,
RPL37AP9, MIR614, GPRC5D-AS1, EMP1, AC007527.1, ENSG00000255763, ATF7IP, ENSG00000244573, ENSG00000290040, PLBD1-AS2, RN7SKP134, MGP, ERP27, RERG-AS1, RERG, AC073651.1, MGST1, AC092110.1, LOC124902888, ENSG00000256994, ENSG00000255892, AEBP2, PDE3A, SLCO1B3, ST8SIA1,
ETNK1, ETNK1-DT, ENSG00000256353, SOX5, KRAS, AC087239.1, ENSG00000289928, LMNTD1, AC022509.3, MED21, AC092747.1, ENSG00000290042, PTHLH, ENSG00000202187, FAR2, FAR2-AS1, AC009318.2, ENSG00000257599, ENSG00000226472, ENSG00000290531, FLJ13224, LINC02387, AC068792.1, DENND5B-AS1, ENSG00000233381,
RNU6-1069P, AC048344.4, RNU6-494P, LOC100420981, AC084824.3, LINC02963, LINC02406, KIF21A, ABCD2, LINC02400, AC006197.2, LOC101929308, SNORA74, AC012038.1, ENSG00000291253, LOC100419293, MESDP1, AC009464.1, SLC38A2, SLC38A2-AS1, AC008083.3, AC008083.2, ENSG00000257906, AC004241.3, RPAP3,
ENSG00000257433, AC004241.4, AC004466.3, AC004466.2, VDR, AC121338.2, TMEM106C, ENSG00000279840, RPL37P19, CCDC184, AC117498.1, DRC2, RPL32P27, FKBP11, DHH-AS1, ENSG00000291295, DNAJC22, ENSG00000258104, PRPF40B, FMNL3, ENSG00000242041, AQP5-AS1, ASIC1, LIMA1, ENSG00000271018,
SLC11A2, CSRNP2, RPL35AP29, POU6F1, BIN2, GALNT6, SLC4A8, SCN8A, TMDD1, FIGNL2, TAMALIN, OR7E47P, KRT80, KRT87P, ENSG00000257830, KRT73-AS1, ENSG00000258120, ENSG00000257402, ENSG00000257343, BTBD10P1, KRT4, ITGB7, CALCOCO1, AC076968.1, LINC02381,
MIR3198-2, MIR148B, GPR84, ZNF385A, AC079313.2, ENSG00000257477, OR9K1P, OR9R1P, OR10A7, OR6C69P, OR6C5P, OR6C7P, ENSG00000290814, OR6C2, ENSG00000290754, OR10P1, ITGA7, GDF11, MMP19, DGKA, ERBB3, IL23A, APOF, GLS2, ENSG00000285528,
RBMS2, COXFA4L2, INHBC, LOC124902947, DTX3, B4GALNT1, METTL1, EEF1AKMT3, ENSG00000257921, SLC16A7, PPM1H, SRGAP1, AC078962.2, GNS, TBC1D30, ENSG00000288591, LINC02389, MSRB3, ENSG00000255866, HMGA2-AS1, ENSG00000225422, GGTA2P, CAND1, LINC02408, ENSG00000256077,
DYRK2, IL26, ENSG00000251301, PSMC6P2, CPM, ENSG00000257336, MYRFL, PTPRB, AC090116.1, AC089984.1, TPH2, TRHDE, ENSG00000236333, GLIPR1, ENSG00000257777, ENSG00000258077, ENSG00000198923, AC011611.2, ENSG00000258304, ENSG00000289040, NAV3, LINC02424, AC068993.2, ENSG00000258048, PAWR,
AC073569.3, MIR617, MIR618, ACSS3, MIR4699, PPFIA2, TMTC2, AC091214.1, LRRIQ1, TSPAN19, LOC100129589, RASSF9, ENSG00000257897, MGAT4C, AC010196.1, LINC02458, ENSG00000257820, AC024909.1, AC010201.1, ENSG00000279939, MRPL2P1, RNU6-148P, LINC00615, LUM, LINC02404,
LINC02391, PLEKHG7, ENSG00000257252, MRPL42, AC012464.2, AC073655.2, LNCHR1, TMCC3, KRT19P2, ENSG00000289437, ENSG00000289510, USP44, LINC02410, ENSG00000285030, ENSG00000283422, RN7SKP11, AC007656.2, RMST, PAFAH1B2P2, AC069437.1, ANKS1B, AC078916.1, ENSG00000280088, BLTP3B, BLTP3B-DT,
GAS2L3, ENSG00000258033, ARL1, ENSG00000202249, CHPT1, AC010205.1, RNU6-101P, PAH, LINC02401, AC025265.2, AC089983.2, ENSG00000289557, SLC41A2, AC079851.1, AC079385.2, RFX4, LOC124900324, RNA5SP371, ENSG00000289344, ASCL4, AC126177.3, CMKLR1, ISCU, MIR4496, SSH1,
FAM222A-AS1, AC084876.1, ENSG00000289311, GPN3, FAM216A, TCTN1, HVCN1, MIR6760, PHETA1, LINC02356, ENSG00000257767, ALDH2, MAPKAPK5, MAPKAPK5-AS1, ENSG00000292259, MIR3657, HECTD4, OAS1, OAS2, SDS, LOC105369998, TBX3, TBX3-AS1, AC078880.4, LOC124900323,
ENSG00000257683, MIR620, LINC00173, AC125603.3, HRK, AC084291.1, KSR2, PEBP1, HSPB8, CIT, RPL35AP30, RPS20P31, SIRT4, PLA2G1B, MSI1, ENSG00000239881, TRIAP1, GATC, NRAV, AC063943.1, AC069234.2, AC069234.4, ACADS, OASL, ENSG00000279001,
P2RX7, CAMKK2, SETD1B, TIALD, CFAP251, MLXIP, ENSG00000289831, HCAR1, CCDC62, ENSG00000280120, MPHOSPH9, MTRFR, CDK2AP1, AC145423.3, RILPL1, TCTN2, ENSG00000286092, ENSG00000280300, DNAH10, AC068790.6, ENSG00000256827, MIR6880, LOC105370047, LOC124903045, ENSG00000249345,
AC068787.5, AC025160.1, TMEM132D-AS1, AC130404.2, AC117373.2, AC055717.2, AC063926.1, RIMBP2, STX2, RAN, AC117500.3, RPS6P21, RNA5SP378, MMP17, ENSG00000279704, ENSG00000280150, AC131212.1, LRCOL1, P2RX2, RNU6-327P, ENSG00000278949, PSPC1, LINC01072, GJA3, AL512652.1,
EEF1AKMT1, RNU4-9P, MIPEPP3, LOC101928764, ZDHHC20, RNU6-59P, ENSG00000289217, SACS, SPATA13, ENSG00000273167, SPATA13-AS1, ENSG00000231417, LINC00463, RN7SL741P, LOC105370122, SHISA2, LINC00415, RNF6, AL138966.2, CDK8, AL159978.1, USP12, ENSG00000230641, FLT1, ENSG00000279393,
SLC46A3, SLC7A1, ENSG00000122043, LINC00365, KATNAL1, ENSG00000225039, UBE2L5, ENSG00000237879, FRY, ENSG00000237637, ENSG00000270008, AL138820.1, ENSG00000234535, AL139383.1, LINC02343, NBEA, RFXAP, TRPC4, ENSG00000287477, FREM2, NAA16, RGCC, MIR5006, ENSG00000237263, ENSG00000233259,
TNFSF11, EPSTI1, ENOX1, AL162713.1, AL162713.2, ENSG00000226519, MIR8079, AL589745.2, ENSG00000230731, ENSG00000277831, SLC25A30, ENSG00000251015, LRRC63, LINC00563, RUBCNL, RNU2-6P, LINC01198, ESD, LINC00562, SUCLA2-AS1, RCBTB2, AL157813.1, ENSG00000287599, ENSG00000289900, ENSG00000233456,
CYSLTR2, CDADC1, ENSG00000288743, RCBTB1, RPL18P10, FAM124A, ENSG00000279677, CKAP2, CKAP2-DT, ENSG00000237092, AL159156.1, ENSG00000223815, PCDH20, LOC105370232, DACH1, ENSG00000235532, AL353660.1, RIOK3P1, TBC1D4, UCHL3, ENSG00000261553, ENSG00000178734, ENSG00000223458, AC000403.1, FBXL3,
MYCBP2-AS1, AC001226.1, MYCBP2, LOC127898562, SLAIN1, MIR3665, ENSG00000225579, LOC780529, POU4F1, ENSG00000229246, AL590807.1, VENTXP2, SLITRK6, AL445207.1, AL445647.1, GPC5, GPC6, AL354811.1, AL160159.1, ENSG00000289887, MBNL2, ENSG00000275919, ENSG00000260992, GAPDHP22, ENSG00000218502,
GPR18, GPR183, MIR623, AL139035.2, AL355338.1, NALCN, TEX30, SLC10A2, ENSG00000230474, LOC105370340, DAOA, LINC00343, LINC00460, EFNB2, AL163534.1, AL157762.1, RNA5SP39, AL138694.1, MYO16-AS1, AL161431.1, ENSG00000229792, LINC00676, AL355974.1, LINC03082, RN7SL783P,
RPL21P107, LOC105370364, ENSG00000290808, LINC00354, SOX1, SOX1-OT, AL139384.2, AL356740.3, F10-AS2, GRTP1, ENSG00000233695, RASA3, ENSG00000289904, OR4K1, OR4K15, OR11G1P, ENSG00000238344, PARP2, AL355075.4, RPPH1, RNA5SP382, ENSG00000259162, ENSG00000291038, PIP4P1, AL355075.3,
EGILA, ENSG00000258963, LOC101929718, AL161668.4, MIR6717, LOC100129923, SALL2, OR10G2, TRAV2, TRAV3, TRAV6, TRAV7, TRAV8-2, TRAV8-3, TRAV8-4, ENSG00000256379, TRAV13-2, ENSG00000258482, TRAV12-3, TRAV8-6, TRAV16, TRAV17, TRAV18, TRAV19, TRAV22,
ENSG00000289495, ENSG00000256221, TRD-AS1, TRAJ30, ABHD4, AC243965.2, PRMT5, PRMT5-DT, ENSG00000280129, CEBPE, SLC7A8, RNF212B, HOMEZ, PPP1R3E, SLC22A17, ENSG00000157306, ENSG00000273618, DHRS2, AL136419.2, DHRS4, DHRS4-AS1, DHRS4L2, CPNE6, FITM1, PSME1,
RIPK3, LOC124903413, NFATC4, CTSG, ENSG00000258657, AL161663.2, NOVA1, NOVA1-DT, AL110292.1, MIR4307HG, ENSG00000286479, LINC02281, ENSG00000258038, RPL27P1, AL121852.1, DTD2, ENSG00000203546, AL355112.1, AL352984.1, AL161665.2, AL136298.1, EGLN3, SNX6, RPL23AP8, CFL2,
RPL23AP70, RPL9P3, INSM2, BRMS1L, AL162311.3, RNU7-93P, NKX2-1, ENSG00000257520, RNU6-886P, SSTR1, LOC112268136, AL161752.1, AL121809.2, LOC100422641, NEMF, MAP4K5, ATL1, LOC124903423, TRIM9, ENSG00000258440, ENSG00000261208, TXNDC16, GPR137C, ERO1A, FERMT2,
AL352979.4, BMP4, LOC124903317, ENSG00000285774, RPSAP13, RPL7AP4, RPL36AP1, AL355834.2, CCDC198, ENSG00000258650, GPR135, RTN1, C14orf39, SIX6, AL049874.3, MNAT1, CDC50B, PRKCH, PRKCH-AS1, LINC03033, LINC01303, ENSG00000288928, LOC124903437, AKAP5, ENSG00000289290,
RAB15, MAX-AS1, LINC02324, ENSG00000214759, AL355076.2, PLEK2, TMEM229B, HMGB1P34, RDH11, ZFYVE26, ENSG00000258623, LOC107984709, PLEKHD1, AL157996.2, AL133445.2, SLC8A3, ENSG00000259033, TTC9-DT, ENSG00000259115, TTC9, PCNX1, AC004825.2, AC004817.3, ENSG00000259079, SNORD56B,
AC004828.2, AC004828.1, ENSG00000239544, AC005280.1, AC005280.2, ENSG00000285006, ACOT4, ENSG00000288797, ACOT6, RNU6-240P, AC006146.1, MIR4505, RPS6KL1, AF111167.1, ENSG00000289340, BATF, FLVCR2, FLVCR2-AS1, VASH1, ENSG00000258569, AF111169.3, ENSG00000288762, AC007686.4, ENSG00000289347, LINC02289,
ZDHHC22, AC007375.3, ENSG00000258668, AC009396.2, ENSG00000258829, AC008056.1, TSHR, ENSG00000205579, ENSG00000258743, AL355095.1, AL049775.2, AL049775.3, LINC02316, ENSG00000259096, RNU6-835P, GPR65, SPATA7, EML5, TTC8, ENSG00000258380, FOXN3, FOXN3-AS1, KCNK13, TTC7B-AS2, LINC02321,
DGLUCY, GPR68, AL135818.1, AL135818.3, ATXN3, AL133240.1, RIN3, ITPK1, BTBD7, UNC79, SERPINA1, ENSG00000289541, GSC, ENSG00000285205, AL121612.1, AL356017.1, CLMN, LINC02292, BDKRB2, ENSG00000258691, BDKRB1, ENSG00000258793, AK7, LOC105370645, AL158800.1,
LINC02291, LINC02312, AL355097.1, LINC01550, ENSG00000258511, LINC02914, AL132796.1, RPL3P4, ENSG00000234648, ENSG00000235785, BCL11B, AL160313.1, EML1, EVL, SLC25A47, RN7SKP92, ENSG00000275161, SNORD114-28, SNORD114-27, LOC100128373, LINC02314, ENSG00000289049, AL137779.1, ENSG00000259161, RN7SL472P,
MOK, ANKRD9, AMN, EXOC3L4, RPL21P12, RPL21P13, CKB, ZFYVE21, XRCC3, AL132712.2, AL132712.1, MIR203A, MIR203B, LINC02280, SIVA1, VESTAR, AL583810.2, PLD4, GPR132, ENSG00000279495, RPS20P33, CRIP1, ENSG00000257341, IGHV4-80, IGHV7-81,
ENSG00000259337, ENSG00000276141, ENSG00000290399, LOC283683, GOLGA6L2, MAGEL2, UBE3A, ATP10A, GABRG3, AC127522.1, LCIIAR, ARHGAP11B-DT, ARHGAP11B, ENSG00000215296, AC010809.2, CHRM5, SLC12A6, ZNF770, ENSG00000259665, CDIN1, MIR8063, LINC01852, ENSG00000175779, AC113146.1, LINC02915,
ENSG00000278621, ENSG00000259580, ENSG00000137843, ENSG00000279537, PHGR1, AC013356.3, RPUSD2, C15orf62, CHAC1, ENSG00000259521, AC020661.4, OIP5, NUSAP1, RTF1, ITPKA, LTK, TYRO3, MAPKBP1, JMJD7-PLA2G4B, JMJD7, AC020659.2, PLA2G4D, HAUS2, LRRC57, ENSG00000285942,
CDAN1, SERF2, ENSG00000262560, FRMD5, B2M, SORD2P, SORD, SHF, AC051619.8, COXFA4L3, ENSG00000259354, ENSG00000179362, SLC30A4, AC090527.3, LOC105370802, LOC124900354, ENSG00000287439, MYEF2, SHC4, EID1, RN7SL307P, SLC27A2, AC084756.1, RPL32P30, CYP19A1,
AC026770.1, ENSG00000259632, RNU6-90P, ENSG00000289025, AC023906.2, AC023906.3, GNB5, ENSG00000259577, PRTG, TEX9, ENSG00000261823, MNS1, AC090517.2, ENSG00000279683, AC025271.3, ENSG00000261265, ENSG00000259285, LIPC, ENSG00000278513, SNORD3P1, ENSG00000259353, ENSG00000259738, MIR2116, AC092079.2, FOXB1,
ENSG00000289162, ANXA2, ENSG00000259513, ENSG00000259675, ENSG00000259564, C2CD4B, LOC107984784, AC103740.2, LACTB, ENSG00000259459, FBXL22, USP3-AS1, DAPK2-AS1, SNX22, LOC124900364, PCLAF, ENSG00000259316, PIF1, AC013553.4, UBAP1L, CILP, SNORA24B, ENSG00000270690, HACD3, AC011939.2,
ENSG00000259924, ENSG00000289992, ENSG00000249271, MEGF11, SMAD3, ENSG00000259347, C15orf61, IQCH-AS1, SKOR1, SKOR1-AS1, LOC105370873, SPESP1, SPESP1-NOX5, EWSAT1, PAQR5-DT, PAQR5, U3, ENSG00000289525, AC048383.1, ENSG00000259532, AC009269.4, THSD4, CT62, ENSG00000260173, CELF6,
LINC02259, ENSG00000259691, REC114, NPTN, CCDC33-AS1, CYP1A1, LMAN1L, RPP25, SCAMP5, ENSG00000288901, NEIL1, ENSG00000275645, RPL13P4, ENSG00000260165, ENSG00000260235, CIMAP1C, ENSG00000246877, UBE2Q2, NRG4, SCAPER, RCN2, PSTPIP1, LOC101929457, LOC105370906, LINGO1-AS2,
TBC1D2B, SH2D7, AC090260.1, DNAJA4, DNAJA4-DT, CRABP1, ENSG00000259474, CHRNA3, ENSG00000259555, RPL18P11, ENSG00000290426, LOC390614, RPL21P116, CTSH, RASGRF1, ANKRD34C-AS1, ENSG00000287408, ENSG00000289561, MINAR1, ENSG00000259642, AC015871.4, BCL2A1, ENSG00000279719, CTXND1, ARNT2,
ARNT2-DT, AC016705.3, ENSG00000270919, MIR5572, AC023302.1, LOC128071545, IL16, STARD5, LOC105370921, AC060809.1, ENSG00000289704, ENSG00000228141, HOMER2, AC022558.1, HDGFL3, BNC1, SH3GL3, ZSCAN2, ENSG00000285667, ENSG00000291212, AKAP13, MIR7706, ENSG00000259367, ENSG00000259416, HAPLN3,
MIR9-3HG, RHCG, AC013391.3, KIF7, ENSG00000259441, ENSG00000259273, ZNF710, RN7SL736P, CRTC3, LINC01585, PRC1, SV2B, AC127520.1, CRAT37, ENSG00000289066, ENSG00000258925, ENSG00000259064, ENSG00000272298, AC106028.3, ENSG00000258476, ENSG00000258754, NOP35P1, ENSG00000258773, ENSG00000280304, AC012409.4,
NR2F2-AS1, AC087477.3, LOC124903587, LOC100421087, TTC23-AS1, ENSG00000259341, AC015660.5, ENSG00000279846, AC015712.1, GCAWKR, ALDH1A3, AC019254.2, ENSG00000279970, ENSG00000289271, LOC124903567, LINC02348, ENSG00000226942, RHBDF1, HBZ, RGS11, NME4, DECR2, ENSG00000261691, PRR35, WFIKKN1,
RHBDL1, CCDC78, CEROX1, SOX8, ENSG00000259910, AC120498.6, BAIAP3, CLCN7, JPT2, MIR3177, HAGH, FAHD1, SYNGR3, AC005606.2, NHERF2, PKD1, MIR3180-5, CASKIN1, ENSG00000279520, ELOB, AC092117.1, PRSS21, PRSS22, AC003965.2, KREMEN2,
PKMYT1, BICDL2, RNU1-22P, AC108134.3, ZSCAN10, OR1F2P, OR2C1, PAM16, DNAJA3, ZNF500, SEPTIN12, SMIM22, AC026458.2, VPS51P1, LOC124903639, METTL22, USP7-AS1, AC087190.2, ENSG00000261617, ENSG00000261647, RN7SL493P, AC027277.1, EMP2, AC027277.2, LOC105371079,
SNN, ENSG00000241641, ENSG00000175604, AC007601.2, AC109597.2, MRTFB, MIR365A, PKD1P6, AC126763.1, MIR3180-4, ABCC1, ENSG00000279415, ARL6IP1, ENSG00000260342, SMG1, ENSG00000260352, ENSG00000260430, AC130456.4, VPS35L, ENSG00000275908, AC005632.3, UQCRC2, AC092119.2, SDR42E2, AC127459.1,
SCNN1G, GGA2, CHP2, ENSG00000279756, AC008731.1, LOC100421173, HS3ST4, ENSG00000271495, SGF29, AC020765.2, MIR4721, LAT, C16orf54, AC009133.3, ENSG00000281348, MVP, ENSG00000238045, GDPD3, ENSG00000280137, SEPTIN1, ZNF771, AC116348.3, ENSG00000288983, ENSG00000260899, TMEM265,
AC135048.2, HSD3B7, AC135050.4, PRSS8, ZNF843, ENSG00000289889, AHSP, ENSG00000278885, RARRES2P5, ENSG00000261084, LOC100421259, AC092368.3, ENSG00000280376, GPT2, NETO2, RPL23AP72, ABCC12, SIAH1, ENSG00000260347, LOC105371240, ZNF423, CNEP1R1, HEATR3, ENSG00000259843, TENT4B,
LOC124903770, SNX20, AC007728.3, LINC02128, MPHOSPH10P1, ENSG00000261804, ENSG00000287909, LINC02169, IRX3, LINC02140, LOC105371272, AC007491.1, ENSG00000245694, IRX5, ENSG00000289307, LPCAT2, ENSG00000261439, AC026461.3, NLRC5, CFAP69P1, ENSG00000279803, PLLP, ENSG00000260828, ADGRG1, SPMIP8,
RNU6-269P, CNOT1, SLC38A7, LINC02165, BEAN1-AS1, CMTM4, AC018557.3, NAE1, ENSG00000288854, ENSG00000265408, CES3, PHAF1, HSF4, EXOC3L1, LRRC36, AC027682.6, AC027682.5, ENSG00000280214, AC027682.4, PSKH1, AC020978.6, ENSG00000279621, MIR6773, RNU4-30P, ENSG00000279693,
ZFP90, CDH1, AC099314.1, HAS3, ENSG00000260914, VPS4A, ENSG00000291265, AARS1, RNU6-23P, RPS27P26, IL34, ENSG00000279569, MTSS2, AC010547.2, MARVELD3, AC009097.2, SNORA70D, AC009097.3, AC009127.1, ZNF821, PMFBP1, ENSG00000279757, AC116667.1, AC116667.2, ENSG00000279420

Transcription factor: GABPA (GA binding protein transcription factor subunit alpha)
